muscular disease
Xenopus laevis, Alliance of Genome Resources disease annotations

A musculoskeletal system disease that affects the muscles.

Identifier: DOID:0080000
Synonyms: muscle disorder; muscle disorders; muscular diseases
Parent terms: is a musculoskeletal system disease; is a neuromuscular disease
Child terms with annotated genes: Gamstorp-Wohlfart syndrome (2); Chanarin-Dorfman syndrome (2); glycogen storage disease X (2); Ehlers-Danlos syndrome kyphoscoliotic type 2 (1); arthrogryposis multiplex congenita (78); Uruguay faciocardiomusculoskeletal syndrome (2); familial periodic paralysis (8); diaphragm disease (23); systemic primary carnitine deficiency disease (1); myotonic disease (14); fibromyalgia (20); muscle tissue disease (578); chronic fatigue syndrome (16); Rhabdomyolysis (5); Muscle Rigidity (11); Mitochondrial DNA Depletion Syndrome, Myopathic Form (2); Myalgia (4); Musculoskeletal Pain (4); Muscle Weakness (18); Craniomandibular Disorders (3); Contracture (38); Muscle Spasticity (28)
Further genes annotated only to more specific terms: 726
Evidence codes: IEA electronic annotation

Associated genes (33):
- tnr.S (tenascin R S homeolog): implicated via orthology, IEA based on TNR (Hsa)
- obscn.S (obscurin, cytoskeletal calmodulin and titin-interacting RhoGEF S homeolog): implicated via orthology, IEA based on OBSCN (Hsa)
- itga7.L (integrin subunit alpha 7 L homeolog): implicated via orthology, IEA based on ITGA7 (Hsa)
- cyp2c8.2.L (cytochrome P450, family 2, subfamily C, polypeptide 8, gene 2 L homeolog): implicated via orthology, IEA based on CYP2C8 (Hsa)
- cpt2.S (carnitine palmitoyltransferase 2 S homeolog): implicated via orthology, IEA based on CPT2 (Hsa)
- ampd3.S (adenosine monophosphate deaminase 3 S homeolog): implicated via orthology, IEA based on AMPD3 (Hsa)
- slc16a1.L (solute carrier family 16 member 1 L homeolog): implicated via orthology, IEA based on SLC16A1 (Hsa)
- atp2a2.S (ATPase, Ca++ transporting, cardiac muscle, slow twitch 2 S homeolog): implicated via orthology, IEA based on ATP2A2 (Hsa)
- cyp2c8.S (cytochrome P450, family 2, subfamily C, polypeptide 8, gene 1 S homeolog): implicated via orthology, IEA based on CYP2C8 (Hsa)
- lpl.L (lipoprotein lipase L homeolog): implicated via orthology, IEA based on LPL (Hsa)
- lpl.S (lipoprotein lipase S homeolog): implicated via orthology, IEA based on LPL (Hsa)
- afg2b.L (AFG2 AAA ATPase homolog B L homeolog): implicated via orthology, IEA based on AFG2B (Hsa)
- hmgcr.S (3-hydroxy-3-methylglutaryl-CoA reductase S homeolog): implicated via orthology, IEA based on HMGCR (Hsa)
- ampd3.L (adenosine monophosphate deaminase 3 L homeolog): implicated via orthology, IEA based on AMPD3 (Hsa)
- slc26a2.S (solute carrier family 26 member 2 S homeolog): implicated via orthology, IEA based on SLC26A2 (Hsa)
- ap1g1.L (adaptor related protein complex 1 subunit gamma 1 L homeolog): implicated via orthology, IEA based on AP1G1 (Hsa)
- slc26a2.2.L (solute carrier family 26 (sulfate transporter), member 2, gene 2 L homeolog): implicated via orthology, IEA based on SLC26A2 (Hsa)
- clu.L (clusterin L homeolog): implicated via orthology, IEA based on CLU (Hsa)
- tnr.L (tenascin R L homeolog): implicated via orthology, IEA based on TNR (Hsa)
- ap1g1.S (adaptor related protein complex 1 subunit gamma 1 S homeolog): implicated via orthology, IEA based on AP1G1 (Hsa)
- cpt2.L (carnitine palmitoyltransferase 2 L homeolog): implicated via orthology, IEA based on CPT2 (Hsa)
- hmgcr.L (3-hydroxy-3-methylglutaryl-CoA reductase L homeolog): implicated via orthology, IEA based on HMGCR (Hsa)
- obscn.L (obscurin, cytoskeletal calmodulin and titin-interacting RhoGEF L homeolog): implicated via orthology, IEA based on OBSCN (Hsa)
- cyp2c8.L (cytochrome P450, family 2, subfamily C, polypeptide 8, gene 1 L homeolog): implicated via orthology, IEA based on CYP2C8 (Hsa)
- itga7.S (integrin subunit alpha 7 S homeolog): implicated via orthology, IEA based on ITGA7 (Hsa)
- slc26a2.L (solute carrier family 26 member 2 L homeolog): implicated via orthology, IEA based on SLC26A2 (Hsa)
- slc16a1.S (solute carrier family 16 member 1 S homeolog): implicated via orthology, IEA based on SLC16A1 (Hsa)
- casq1.L (calsequestrin 1 L homeolog): implicated via orthology, IEA based on CASQ1 (Hsa)
- tubg1.S (tubulin gamma 1 S homeolog): implicated via orthology, IEA based on TUBG1 (Hsa)
- tubg1.L (tubulin gamma 1 L homeolog): implicated via orthology, IEA based on TUBG1 (Hsa)
- atp2a2.L (ATPase, Ca++ transporting, cardiac muscle, slow twitch 2 L homeolog): implicated via orthology, IEA based on ATP2A2 (Hsa)
- slc26a2.2.S (solute carrier family 26 (sulfate transporter), member 2, gene 2 S homeolog): implicated via orthology, IEA based on SLC26A2 (Hsa)
- casq1.S (calsequestrin 1 S homeolog): implicated via orthology, IEA based on CASQ1 (Hsa)
